EPHA4 (Homo sapiens): relations recorded in curated interaction databases

EPHA4 interacts with ABL2 (IntAct/BioGRID) [PMID 31413325, 35384245]; ACBD3 (IntAct/BioGRID) [PMID 35384245]; ACOT2 (IntAct/BioGRID) [PMID 35384245]; ACOT7 (IntAct) [PMID 31413325]; ADAM11 (BioGRID) [PMID 33961781]; ADGRL2 (IntAct/BioGRID) [PMID 35384245]; AHCYL1 (IntAct/BioGRID) [PMID 35384245]; AHCYL2 (IntAct/BioGRID) [PMID 35384245]; AHSG (IntAct/BioGRID) [PMID 35384245]; ANAPC2 (BioGRID) [PMID 21186356]; ARHGAP39 (IntAct) [PMID 31413325]; ARHGEF15 (BioGRID) [PMID 12775584]; ARMC6 (IntAct/BioGRID) [PMID 28514442, 33961781]; ATP6V1H (IntAct) [PMID 31413325]; BAIAP2 (IntAct/BioGRID) [PMID 35384245]; BAIAP2L1 (IntAct/BioGRID) [PMID 35384245]; BANF1 (IntAct/BioGRID) [PMID 35384245]; BET1 (IntAct/BioGRID) [PMID 29568061]; BRK1 (IntAct/BioGRID) [PMID 35384245]; CALM1 (BioGRID) [PMID 33961781, 35384245]; CALM2 (IntAct/BioGRID) [PMID 33961781, 35384245]; CALM3 (BioGRID) [PMID 33961781, 35384245]; CALML3 (BioGRID) [PMID 33961781]; CASK (IntAct/BioGRID) [PMID 35384245]; CASP6 (BioGRID) [PMID 35831314].
EPHA4 interacts with CAV1 (BioGRID) [PMID 34079125]; CDC37 (IntAct/BioGRID) [PMID 35384245]; CDH2 (IntAct/BioGRID) [PMID 35384245]; CEACAM21 (IntAct/BioGRID) [PMID 26186194, 28514442, 33961781]; CENPH (BioGRID) [PMID 33961781]; CFB (BioGRID) [PMID 33961781]; CIB2 (BioGRID) [PMID 33961781]; CNNM3 (IntAct/BioGRID) [PMID 35384245]; COPZ1 (BioGRID) [PMID 33961781]; CPA5 (IntAct/BioGRID) [PMID 28514442, 33961781]; CPD (IntAct/BioGRID) [PMID 35384245]; CPNE8 (IntAct/BioGRID) [PMID 35384245]; CTLA4 (BioGRID) [PMID 33961781]; CTNNA1 (IntAct/BioGRID) [PMID 35384245]; CTNNA2 (IntAct/BioGRID) [PMID 35384245]; CTNND1 (IntAct/BioGRID) [PMID 35384245]; CYFIP2 (IntAct/BioGRID) [PMID 35384245]; CYP1A2 (IntAct/BioGRID) [PMID 28514442, 33961781]; DENND6A (IntAct/BioGRID) [PMID 35384245]; DIP2B (IntAct/BioGRID) [PMID 35384245]; DLG1 (IntAct/BioGRID) [PMID 35384245]; DSC2 (IntAct/BioGRID) [PMID 35384245]; DSG2 (IntAct/BioGRID) [PMID 35384245]; EFNA1 (BIND/IntAct/DIP/BioGRID/HPRD) [PMID 8755474, 10366629, 19836338]; EFNA2 (IntAct/DIP) [PMID 19836338].
EPHA4 interacts with EFNA3 (BIND/HPRD) [PMID 8755474, 12496762]; EFNA4 (BIND/IntAct/DIP/BioGRID/HPRD) [PMID 8755474, 10366629, 19836338, 33961781]; EFNA5 (BIND/IntAct/DIP/BioGRID/HPRD) [PMID 8755474, 19836338, 23812375, 33961781, 36736316]; EFNB2 (BIND/IntAct/DIP/HPRD) [PMID 8755474, 12761826, 19836338]; EFNB3 (IntAct/DIP/BioGRID/HPRD) [PMID 9484836, 12383247, 23812375, 28514442, 33961781]; EPHA2 (IntAct/BioGRID) [PMID 35384245]; EPHA3 (IntAct/BioGRID) [PMID 35384245]; EPHA7 (IntAct/BioGRID) [PMID 28514442, 33961781]; EPHB2 (IntAct/BioGRID) [PMID 35384245]; ERBB2 (BioGRID) [PMID 30898150]; ERBIN (IntAct/BioGRID) [PMID 35384245]; ESR2 (BioGRID) [PMID 29509190]; FABP1 (IntAct/BioGRID) [PMID 28514442, 33961781]; FAM118B (IntAct/BioGRID) [PMID 28514442, 33961781]; FAM131B (BioGRID) [PMID 35384245]; FAM135A (IntAct/BioGRID) [PMID 35384245]; FAM171A1 (IntAct/BioGRID) [PMID 35384245]; FAM171A2 (IntAct/BioGRID) [PMID 35384245]; FANCI (IntAct/BioGRID) [PMID 35384245]; FCHO2 (IntAct/BioGRID) [PMID 35384245]; FERMT2 (IntAct/BioGRID) [PMID 35384245]; FGFR1 (BioGRID/HPRD) [PMID 16365308, 18790757]; FGFR2 (BioGRID/HPRD) [PMID 16365308]; FGFR3 (BioGRID/HPRD) [PMID 16365308]; FGFR4 (BioGRID/HPRD) [PMID 16365308].
EPHA4 interacts with FLOT2 (IntAct/BioGRID) [PMID 35384245]; FRS2 (IntAct/BioGRID) [PMID 16365308, 35384245]; FTSJ1 (IntAct/BioGRID) [PMID 35384245]; FYN (IntAct/BioGRID/HPRD) [PMID 12084815, 31413325]; FZR1 (BioGRID) [PMID 21186356]; GAB1 (IntAct/BioGRID) [PMID 35384245]; GBP5 (IntAct/BioGRID) [PMID 28514442, 33961781]; GJA1 (BioGRID) [PMID 34079125]; GLRB (IntAct) [PMID 31413325]; GNA13 (BioGRID) [PMID 33961781]; GNAI3 (IntAct/BioGRID) [PMID 35384245]; GNAT2 (BioGRID) [PMID 26186194]; GNAZ (IntAct/BioGRID) [PMID 26186194, 28514442, 33961781]; GOPC (IntAct/BioGRID) [PMID 35384245]; GORASP2 (IntAct/BioGRID) [PMID 35384245]; GPI (IntAct/BioGRID) [PMID 35384245]; GPN3 (IntAct/BioGRID) [PMID 26186194, 28514442, 33961781, 35384245]; GPRASP1 (IntAct) [PMID 31413325]; GRB10 (IntAct) [PMID 31413325]; GRB2 (IntAct/BioGRID) [PMID 35384245]; HADHA (IntAct/BioGRID) [PMID 35384245]; HDAC10 (IntAct/BioGRID) [PMID 28514442, 33961781]; HGS (IntAct/BioGRID) [PMID 35384245]; HLA-DPA1 (BioGRID) [PMID 26186194]; HRAS (BioGRID) [PMID 30639242].
EPHA4 interacts with HSP90AA1 (BioGRID) [PMID 22939624]; HSP90AB1 (IntAct) [PMID 22939624]; HSPA1A (BioGRID) [PMID 35384245]; HSPA1B (BioGRID) [PMID 35384245]; HSPA7 (BioGRID) [PMID 35384245]; IARS2 (IntAct/BioGRID) [PMID 28514442, 33961781]; IKBKG (IntAct/BioGRID) [PMID 20098747]; JAKMIP3 (IntAct) [PMID 31413325]; JUP (IntAct/BioGRID) [PMID 35384245]; KIAA1755 (IntAct) [PMID 31413325]; KLRG2 (IntAct/BioGRID) [PMID 28514442, 33961781]; KRAS (BioGRID) [PMID 30639242, 34079125]; LAD1 (BioGRID) [PMID 35831314]; LAMP1 (BioGRID) [PMID 34079125]; LIN7C (IntAct/BioGRID) [PMID 35384245]; LNX1 (IntAct) [PMID 31413325]; LRRC74A (BioGRID) [PMID 33961781]; LSR (IntAct/BioGRID) [PMID 35384245]; LTF (IntAct/BioGRID) [PMID 35384245]; LYN (BioGRID) [PMID 34079125]; MAGEA8 (BioGRID) [PMID 33961781]; MAGI2 (IntAct) [PMID 31413325]; MAP4K4 (IntAct/BioGRID) [PMID 35384245]; MB21D2 (IntAct/BioGRID) [PMID 35384245]; MFAP1 (IntAct) [PMID 31413325].
EPHA4 interacts with MKRN2 (BioGRID) [PMID 32460013]; MMP26 (IntAct/BioGRID) [PMID 28514442, 33961781]; MVB12B (IntAct) [PMID 31413325]; MYO1B (IntAct/BioGRID) [PMID 35384245]; NAGA (BioGRID) [PMID 33961781]; NCK2 (BioGRID) [PMID 36736316]; NCKAP1 (IntAct/BioGRID) [PMID 35384245]; NCL (IntAct) [PMID 31413325]; NGEF (BioGRID/HPRD) [PMID 11336673]; NHLRC3 (BioGRID) [PMID 33961781]; NIBAN2 (IntAct/BioGRID) [PMID 35384245]; NISCH (IntAct/BioGRID) [PMID 35384245]; NOTCH2 (IntAct/BioGRID) [PMID 35384245]; NR1D1 (IntAct) [PMID 31413325]; NR1D2 (IntAct) [PMID 31413325]; NTPCR (IntAct/BioGRID) [PMID 35384245]; NUBP2 (BioGRID) [PMID 33961781]; NUMB (IntAct/BioGRID) [PMID 35384245]; OCLN (BioGRID) [PMID 34079125]; OPALIN (IntAct) [PMID 31413325]; OS9 (IntAct/BioGRID) [PMID 28514442, 33961781]; PACSIN2 (IntAct/BioGRID) [PMID 35384245]; PARD3 (IntAct/BioGRID) [PMID 35384245]; PAX6 (IntAct) [PMID 31413325]; PIK3R1 (IntAct/BioGRID) [PMID 31413325, 35384245].
EPHA4 interacts with PIK3R2 (IntAct/BioGRID) [PMID 35384245]; PKHD1 (BioGRID) [PMID 35384245]; PKP2 (IntAct/BioGRID) [PMID 35384245]; PKP4 (IntAct/BioGRID) [PMID 35384245]; PLAG1 (IntAct) [PMID 31413325]; PLCG1 (IntAct) [PMID 31413325]; PLCG2 (IntAct) [PMID 31413325]; PLEKHA1 (IntAct/BioGRID) [PMID 35384245]; PNCK (IntAct) [PMID 31413325]; POLDIP2 (BioGRID) [PMID 35831314]; POLDIP3 (IntAct/BioGRID) [PMID 35384245]; PTPN11 (IntAct/BioGRID) [PMID 35384245]; PTPN13 (IntAct/BioGRID) [PMID 35384245]; RASA1 (IntAct) [PMID 31413325]; RFC4 (IntAct/BioGRID) [PMID 28514442, 33961781]; RHOU (BioGRID) [PMID 31871319]; RIPK3 (IntAct/BioGRID) [PMID 26186194, 28514442, 33961781]; RNASEH2A (HPRD) [PMID 12775584]; RNF5 (BioGRID) [PMID 36656913]; RPS29 (IntAct/BioGRID) [PMID 35384245]; RSPH14 (IntAct/BioGRID) [PMID 28514442, 33961781]; RYK (BioGRID) [PMID 21875946, 33961781]; SEC23A (IntAct/BioGRID) [PMID 35384245]; SEC23B (IntAct/BioGRID) [PMID 35384245]; SEC24A (IntAct/BioGRID) [PMID 35384245].
EPHA4 interacts with SEC24B (IntAct/BioGRID) [PMID 35384245]; SHC1 (IntAct/BioGRID) [PMID 35384245]; SIPA1L1 (IntAct) [PMID 31413325]; SLA2 (BioGRID) [PMID 33617900]; SLBP (IntAct) [PMID 31413325]; SLC12A2 (IntAct/BioGRID) [PMID 35384245]; SLC1A1 (IntAct/BioGRID) [PMID 28514442]; SLC1A5 (IntAct/BioGRID) [PMID 35384245]; SLC30A1 (IntAct/BioGRID) [PMID 35384245]; SLC6A15 (IntAct/BioGRID) [PMID 35384245]; SNAP29 (IntAct/BioGRID) [PMID 35384245]; SNRNP70 (IntAct) [PMID 31413325]; SRC (BioGRID) [PMID 9632142]; STAM2 (IntAct/BioGRID) [PMID 35384245]; STAT5B (IntAct) [PMID 31413325]; STATH (IntAct/BioGRID) [PMID 35384245]; TBC1D22A (IntAct/BioGRID) [PMID 26186194, 28514442, 33961781]; TGOLN2 (IntAct/BioGRID) [PMID 29568061]; TMEM9 (BioGRID) [PMID 33961781]; TMPRSS4 (BioGRID) [PMID 34709727]; TNS3 (IntAct/BioGRID) [PMID 28065597]; TRIM37 (IntAct) [PMID 31413325]; TSPAN3 (IntAct/BioGRID) [PMID 26186194, 28514442, 33961781]; TSPOAP1 (IntAct) [PMID 31413325]; TUBB (IntAct/BioGRID) [PMID 28514442, 33961781].
EPHA4 interacts with TUBB2B (IntAct/BioGRID) [PMID 26186194, 28514442, 33961781, 35384245]; TUBB4A (IntAct/BioGRID) [PMID 33961781, 35384245]; TUBB4B (BioGRID) [PMID 33961781]; TUBB6 (IntAct/BioGRID) [PMID 35384245]; UMPS (IntAct/BioGRID) [PMID 28514442, 33961781]; UNC5B (IntAct/BioGRID) [PMID 35384245]; USP6NL (IntAct/BioGRID) [PMID 35384245]; VANGL1 (IntAct/BioGRID) [PMID 35384245]; VAV2 (IntAct) [PMID 31413325]; VHL (BioGRID) [PMID 21942715]; WASF2 (IntAct/BioGRID) [PMID 35384245]; WDR6 (IntAct/BioGRID) [PMID 35384245]; ZDHHC5 (IntAct/BioGRID) [PMID 35384245]; ZFYVE16 (IntAct/BioGRID) [PMID 35384245]; ZFYVE9 (IntAct/BioGRID) [PMID 35384245]; ZNF521 (IntAct) [PMID 31413325].